regulation of oxidative phosphorylation
Bos taurus, Gene Ontology annotations

Any process that modulates the frequency, rate or extent of the chemical reactions and pathways resulting in the phosphorylation of ADP to ATP that accompanies the oxidation of a metabolite through the operation of the respiratory chain. Oxidation of compounds establishes a proton gradient across the membrane, providing the energy for ATP synthesis.

Identifier: GO:0002082
Synonyms: OXPHOS
Parent terms: is a regulation of aerobic respiration
Regulates: regulates oxidative phosphorylation
Child terms with annotated genes: negative regulation of oxidative phosphorylation (6); positive regulation of oxidative phosphorylation (2)
Aspect: biological process
Evidence codes: IEA electronic annotation; ISS sequence or structural similarity

Genes annotated directly (7):
- AK4 (adenylate kinase 4): involved in, ISS
- COX7A2L (cytochrome c oxidase subunit 7A2 like): involved in, ISS
- MACROH2A1 (macroH2A.1 histone): involved in, IEA
- SHMT2 (serine hydroxymethyltransferase 2): involved in, IEA; ISS
- SLC25A33 (solute carrier family 25 member 33): involved in, ISS
- TEFM (transcription elongation factor, mitochondrial): involved in, IEA
- UQCC2 (ubiquinol-cytochrome c reductase complex assembly factor 2): involved in, ISS; IEA

Further genes annotated to more specific terms (8):
ACTN3, COXFA4L2, ETFRF1, MLXIPL, PPIF, RHOA, SIRT3, VCP
